WT1 (WT1 transcription factor)
Homo sapiens, TransmiR v3, literature

Activated microRNAs (1):
- hsa-mir-769: mesothelial cells, ChIP; PMID 36396626
